Kunsia tomentosus: curated Gene Ontology annotations
Source: UniProt-GOA
Evidence codes: ISS sequence or structural similarity

mitochondrial inner membrane (cellular component, GO:0005743)
- MT-CYB (Cytochrome b): located in, ISS
